microRNA set: GO0043236 laminin binding
Species: Rattus norvegicus
Database: miEAA, miRWalk GO mature

microRNAs (2):
rno-miR-124-3p, rno-miR-29b-3p
